synaptic membrane
Homo sapiens, SynGO expert annotations, shown on human orthologs

Identifier: GO:0097060
Parent terms: under synapse
Child terms with annotated genes: extrinsic component of synaptic membrane (2); integral component of synaptic membrane (19)

Genes annotated directly (5):
- RALA (RAS like proto-oncogene A): (Intact tissue, Antibody, Western blot, Biochemical fractionation) PMID 19823667
- NPTN (neuroplastin): (Intact tissue, Cultured neurons, Non-neuronal tissue, Antibody, Confocal, FRET, IP + WB/MSMS) PMID 22389504
- CDH8 (cadherin 8): (Intact tissue, Cultured neurons, Antibody, Electron Microscopy, Confocal) PMID 25158904
- ANXA1 (annexin A1): (Intact tissue, Antibody, Western blot, Biochemical fractionation) PMID 8335093
- RAP2A (RAP2A, member of RAS oncogene family): (Intact tissue, Antibody, Western blot, Biochemical fractionation) PMID 20159449

Further genes annotated to more specific terms (21):
ITGB3, ATG9A, RAMP1, ITGB1, PCDH9, EGFR, SYT6, ANO6, OLFM1, ITGB5, NCAM2, CADM4, GABRG3, LINGO2, ACP4, SYT7, SYT3, SARM1, PTPRA, GHSR, SLC2A3
